CHAMP1 (chromosome alignment maintaining phosphoprotein 1)
Homo sapiens, ChEA3 tissue library, retina

Content: genes co-expressed with the factor in samples of this tissue

Co-expressed genes (300):
HNRNPD, TIAL1, WASF1, HNRNPA3, HNRNPH3, TSLIG3B, UBP1, CDC16, HNRNPUL2, UPF3A, CPSF7, PARP2, ZCCHC18, H2BW2, EIF4G2, YWHAZ, MAP4K4, SRRM1, NUDT11, GOLGA6L4, HDAC2, AP3M1, HNRNPDL, CCNI, YWHAQ,
MLLT11, SPIN1, HNRNPA2B1, ZNF738, KHDRBS1, MAT2A, RTF1, MSL1, CAMK2N1, FUS, SIX3, NPIPA7, GSK3B, YWHAE, SMG7, TMSB15B, PAK2, CNOT6, TARDBP, RBPJ, HNRNPA1, ZC2HC1A, DCAF7, HMGB3, ZNF664,
CD24, BRPF3, DYNC1I2, TEX14BP, RBFOX2, XPR1, MORF4L1, GOLGA6L9, TMEM121B, PBX2, RP11-521C10.1, UBTD2, ZNF384, ZRANB2, UBXN2B, RP11-434D2.9, STMN1, MARCHF5, TRA2A, MTCYBP21, TEX21P, MSANTD3-TMEFF1, TTLL9, ZIC3, FGFBP3,
NAP1L1, RP11-242D8.2, HMGCS1, NASP, HNRNPA1L2, CBX1, FNBP1L, UPF3B, DDX39B, GNG2, CCDC112, ATAT1, GAL3ST4, ZNF711, PITPNB, NOVA2, KLF7, ARGLU1, WSB1, SNRPA1, NREP, PNN, IKZF4, NUCLEOLIN, KIAA0408,
SLC7A3, HMGCR, TOP1, SRSF6, DCX, MTND6P21, SMARCD1, RP11-182J1.14, GTF2IP4, PTPN21, MAPK1IP1L, HNRNPA0, PABPN1, RP11-266L9.6, PRPF38B, SUPT20H, RNF24, TMEM169, TMSB15A, CALM2, DACH2, PCBP2, RAB28P5, DPY19L3, RBMX,
VANGL2, SMARCE1, LUC7L3, AADAT, TOX, RAB2B, RBM17, MTCL2, DCP1A, PTMA, MYEF2, ZNF706, SYNGAP1, SPIN4, NCBP3, ELAVL1, SF1, TENM3, MEAF6, SESTD1, PHC1, POGZ, RADX, DSTNP1, GPR161,
VASH2, HNRNPK, KIAA0753, PROSER1, ZNF697, SCAF4, H3-3A, ZC3H13, SRSF11, SEZ6L, ZKSCAN8, RP13-685P2.8, ZIC2, DNMT3B, CNOT8, TRAPPC13P1, MEX3A, SLC25A36, RBM25, RPL23AP81, R3HDM1, UBE2K, CTD-2542C24.3, ZFTA, RP11-420K14.3,
GOLGA6L5P, NXF4, RP11-835E18.4, ERI2, DCAF12, YPEL1, CSRNP2, STX7, LMNB1, CGGBP1, ZMAT1, ARHGEF7, SRRM2, RP11-599J14.2, SHISA7, ONECUT2, SPCS2, RNF38, FBXL7, BCL9, MPHOSPH10, SPPL3, PDCL3, PAXBP1, SEPTIN3,
MDC1, ZNF618, NAGK, ZC4H2, TAF15, RAB6A, UBE2E3, DCAF5, ZSCAN9, CTC-278L1.1, ZBTB39, NOVA1, DRP2, POU4F2, RAD21, RTL5, ZNF280C, SCML2P2, MSANTD2, BEND7, RP11-57G22.1, ZIC5, CASP3, CCDC34, RP11-1212A22.4,
CASP2, TRIM45, PKNOX1, MYBL1, TCAF1, PGM2L1, CASC3, CD200, RBM41, EXTL2, CPAP, CCDC14, SMIM17, ZNF285BP, MSL3, ACIN1, GTF2IP1, CCNA1, SIRT1, SH3GLB1, CARD8, MAP3K7, LRRC55, SCUBE3, DDX5,
RBM8A, HMGB1, HMGXB4, TEX26, BTF3L4, PRPF39, SS18L1, CBFA2T3, SCML2, MSH5-SAPCD1, LGR5, SLC18A2, BNIP3P9, ARK2C, RP11-712C19.1, PGBD1, ELAVL2, FAM107B, STMN2, LDLRAD3, ZNF833P, EBF3, FAR2, UBE2D1, NFYA,
LIPI, RP11-293D9.2, RPL21P3, NKAIN1, GPR173, TEKT1, SMNDC1, ZSWIM6, EIF1B, RFXAP, SFPQ, MBD4, SOS1, IRX2, COPS7B, TBP, OBI1, RP11-115N12.1, TTC14, PCDH19, MED4, MARF1, NCAN, ZC3H11A, VN1R83P
